Gene set: MP_DECREASED_MUSCLE_CELL_CALCIUM_UPTAKE
Species: Mus musculus
Database: MSigDB 2026.2.Mm, Mammalian Phenotype Ontology
Description: reduction in the directed movement of calcium ions into muscle cells
Exact source: MP:0014915

Members (6):
Atp2a1, Cacna1c, Cdk5rap1, Micu2, Mtmr14, Trdn
